Gene set: HP_ORTHOSTATIC_HYPOTENSION
Species: Homo sapiens
Database: MSigDB 2026.2.Hs, Human Phenotype Ontology
Description: Orthostatic hypotension. A form of hypotension characterized by a sudden fall in blood pressure that occurs when a person assumes a standing position. [https://orcid.org/0000-0002-0736-9199]
Exact source: HP:0001278

Members (63):
- AAAS (aladin WD repeat nucleoporin)
- ACBD6 (acyl-CoA binding domain containing 6)
- ARSA (arylsulfatase A)
- ATP7A (ATPase copper transporting alpha)
- B2M (beta-2-microglobulin)
- CAV1 (caveolin 1)
- CHCHD2 (coiled-coil-helix-coiled-coil-helix domain containing 2)
- CHRNA3 (cholinergic receptor nicotinic alpha 3 subunit)
- COL1A1 (collagen type I alpha 1 chain)
- COL5A1 (collagen type V alpha 1 chain)
- COL5A2 (collagen type V alpha 2 chain)
- COQ2 (coenzyme Q2, polyprenyltransferase)
- CTSA (cathepsin A)
- CYB561 (cytochrome b561)
- CYP11B2 (cytochrome P450 family 11 subfamily B member 2)
- DBH (dopamine beta-hydroxylase)
- DLST (dihydrolipoamide S-succinyltransferase)
- DNAJC13 (DnaJ heat shock protein family (Hsp40) member C13)
- DNMT3A (DNA methyltransferase 3 alpha)
- EIF4G1 (eukaryotic translation initiation factor 4 gamma 1)
- ELP1 (elongator acetyltransferase complex subunit 1)
- EPAS1 (endothelial PAS domain protein 1)
- FH (fumarate hydratase)
- GBA1 (glucosylceramidase beta 1)
- GBE1 (1,4-alpha-glucan branching enzyme 1)
- GIGYF2 (GRB10 interacting GYF protein 2)
- GMPPA (GDP-mannose pyrophosphorylase A)
- GSN (gelsolin)
- HEXB (hexosaminidase subunit beta)
- IL12A (interleukin 12A)
- IL12RB1 (interleukin 12 receptor subunit beta 1)
- IRF5 (interferon regulatory factor 5)
- KIF1B (kinesin family member 1B)
- LEP (leptin)
- LEPR (leptin receptor)
- LMNB1 (lamin B1)
- LRRK2 (leucine rich repeat kinase 2)
- MAX (MYC associated transcriptional regulator X)
- MDH2 (malate dehydrogenase 2)
- MMEL1 (membrane metalloendopeptidase like 1)
- NF1 (neurofibromin 1)
- NTRK1 (neurotrophic receptor tyrosine kinase 1)
- POU2AF1 (POU class 2 homeobox associating factor 1)
- PSAP (prosaposin)
- RAB3A (RAB3A, member RAS oncogene family)
- RET (ret proto-oncogene)
- SAA1 (serum amyloid A1)
- SDHA (succinate dehydrogenase complex flavoprotein subunit A)
- SDHAF2 (succinate dehydrogenase complex assembly factor 2)
- SDHB (succinate dehydrogenase complex iron sulfur subunit B)
- SDHC (succinate dehydrogenase complex subunit C)
- SDHD (succinate dehydrogenase complex subunit D)
- SIM1 (SIM bHLH transcription factor 1)
- SLC25A11 (solute carrier family 25 member 11)
- SNCA (synuclein alpha)
- SPG11 (SPG11 vesicle trafficking associated, spatacsin)
- SPIB (Spi-B transcription factor)
- TMEM127 (transmembrane protein 127)
- TNFSF15 (TNF superfamily member 15)
- TNPO3 (transportin 3)
- TTR (transthyretin)
- VHL (von Hippel-Lindau tumor suppressor)
- VPS35 (VPS35 retromer complex component)
